Organism: Homo sapiens
Source: miEAA, miRTarBase mature

microRNAs (1):
hsa-miR-335-5p

microRNA set: IGHV1-69
